Gene list: PDCD6
Species: Homo sapiens
Database: Harmonizome dataset Pathway Commons Protein-Protein Interactions
Description: programmed cell death 6. This gene encodes a calcium-binding protein belonging to the penta-EF-hand protein family. Calcium binding is important for homodimerization and for conformational changes required for binding to other protein partners. This gene product participates in T cell receptor-, Fas-, and glucocorticoid-induced programmed cell death. In mice deficient for this gene product, however, apoptosis was not blocked suggesting this gene product is functionally redundant. Alternatively spliced transcript variants encoding multiple isoforms have been observed for this gene, and a pseudogene of this gene is also located on the short arm of chromosome 5. [provided by RefSeq, May 2012] (NCBI Entrez Gene Database, 10016)
Link: http://www.ncbi.nlm.nih.gov/gene/10016
Set type: interacting protein
Association: protein-protein associations from low-throughput or high-throughput protein-protein interaction data
Measurement: association by data aggregation

Genes (1699):
PTPN11, RPS13, ILF3, SEC61A1, SARS1, TBC1D4, STAT5B, KRT1, TTC39B, SF3A1, KRT6B, GOSR2, DOCK1, VTA1, NSMCE3, LTN1, GBF1, LTV1, RHOT1, RAB5A, TLN1, STXBP2, RANBP1, STARD5, SCAMP2,
IGHG1, CAPRIN1, SMG1, ANAPC10, AP2S1, EEF1A2, FLG2, GSTK1, KLF16, PLRG1, FIS1, LONP1, NOM1, CISD2, ENO1, TRIM45, NAXE, STMN1, CHD3, SRRM2, EPS8, GUCY2F, TAP2, EIF3K, KDR,
PI4KA, PCMT1, ANXA3, PRDX4, DNAJC10, UACA, BAZ1A, ATP5ME, COG1, CLTCL1, RPL3, PAIP2, RCC1, FSCN1, EXOC3, CNOT1, ANXA11, MAPK14, RIF1, PRPF6, PDHA1, MAT2A, PFN2, BCAP31, RAPGEF4,
KRT78, ELAVL1, XPO1, STX18, PWP1, NUP214, LARP1, PLEK2, DCTN2, COPE, EIF4E, VPS29, EXOC5, FERMT3, RAP1B, CELF2, CCND1, EMD, PACS1, PABPC4, SNX4, RPL8, TPR, HNRNPA2B1, SNX2,
USP9X, SF3B3, PLEKHF2, SHB, NEK1, CUL2, UBAP2L, KHSRP, GPC6, DDX21, DHX8, SNF8, MCM7, ARRB1, GSTM3, MYL6B, G3BP1, RAB33B, RPS21, DDOST, TXLNA, MINPP1, DOCK6, UPF2, PLEKHA2,
SACM1L, PSME3, GGH, SMC1A, RSU1, ASPSCR1, SEPTIN2, SF3B5, GATAD2A, PLEKHA5, IGF2BP3, EHD4, BZW2, UBE2NL, ALB, CDSN, YBX1, PRKAR2A, STXBP3, ELMO1, ITPR3, PSMB6, PSPC1, S100A9, EZR,
PPP3CA, KRT27, EWSR1, H3-4, MAPK7, ARL1, RPLP1, ZMAT5, EIF6, RPL14, SRP14, PAICS, RANGAP1, HNRNPA1, AIDA, DNAAF5, LGALS3BP, NUP210, MRPS23, AP3D1, LRRFIP2, DUT, AP1G1, ACTR1A, ANPEP,
RBM3, MYH11, RPRD1A, ASNS, SLC2A1, NRF1, EPRS1, TOR1B, EFTUD2, ATP6V0C, SMARCC1, DHX9, NUDT21, ACTG1, RASSF5, TMC1, MCM3, SCAMP1, SNRNP27, HCFC1, GNE, RBM15, COPG2, FRMPD3, TGM1,
CIRBP, CYP2C8, PPP1CC, NACA, ARPC2, RAB2A, AHCY, NSUN2, RPL23A, FANCI, RAB35, RPS7, VPS18, RPL27, DBN1, UBL5, NEXN, TYMS, PITPNB, TARDBP, STX4, EIF2B1, DROSHA, SLC25A3, RASSF1,
AZGP1, VPS36, TIA1, SRM, MOSPD2, HSPA4L, RPL35, TCERG1, PSEN1, PLSCR3, BTF3, AKR7A2, RBM22, VAV2, CLASP1, XRN2, LMNA, SEC23A, STX3, MCCC2, STIP1, RIMS1, TRRAP, GTF2B, SPECC1,
TAOK2, LSM2, BACH1, GNL3L, PDCD7, STON2, COASY, RAB18, ARHGDIB, ABLIM1, MPRIP, SPTAN1, LIN7A, TUBB, RPSA, SRP19, MTHFD1, PRPF19, RPL10A, MAPK1, ECSIT, VAPB, ARL6IP1, SNRPD3, STBD1,
BAG6, ZFYVE1, ACSL4, IARS1, SEC23IP, ANXA1, KIF2A, EGFR, CFL2, KRT14, ACSS2, SDCBP, RPL15, CASP3, PDCD4, SMAD2, STK4, AAK1, RPS2, SEC24B, CHMP1B, ACTA2, CFL1, CAD, KRT13,
PPP1R7, EIF4A1, VPS26A, CCT6A, RBM39, HSD17B10, ACTR3, EIF5A2, ACTN1, PFKP, EIF2S1, PRDX2, STX5, KRT75, LRRC59, STAG1, YAE1, KRT31, RHOA, ATP5PO, KIFC1, ZNF768, STX12, RHOT2, CPSF6,
EIF3B, CORO1C, PSMB1, UBXN1, H1-10, CD9, PITPNA, POLR2E, RBMXL2, CARM1, ESYT1, TFG, EIF3E, PSMC6, BZW1, SPTBN1, ABCE1, YLPM1, SAMHD1, RANBP6, MIF, ZNF638, PSMB2, KLC4, RPS17,
NQO1, P4HA2, CSE1L, VCAM1, HNRNPM, MACROH2A1, TGM3, SNRNP70, IPCEF1, SERBP1, ETF1, YWHAQ, TIMM44, RBM34, VAC14, ANXA6, COPB2, DIDO1, C18orf32, CCDC59, FNBP1L, PFDN2, TRAPPC3, NOP2, AURKA,
ABL1, DDX17, LYAR, CHMP4B, PLSCR4, CHTOP, TKT, RAP1GDS1, APRT, SLC25A6, NIPSNAP2, NCBP1, ATG5, DYNC1H1, FOXK1, ANXA5, DSTN, CCM2L, CSNK1A1L, H1-3, DOK7, HNRNPH3, PRDX3, PLIN3, ITGA4,
MYO1A, RAB19, KIF5B, S100A6, DRG1, VPS4A, TMPO, MAP4, THOC6, IGBP1, DCTN3, EIF2D, SHMT1, LGALS1, NDUFS3, PEF1, CSTA, ATP6V1H, KIF20B, CKB, MOV10, OSBPL10, PPP2CA, CAMSAP3, EIF3A,
RPTN, RUVBL2, CDK1, RPL10L, HK2, TRAPPC4, EEF1B2, ATG3, PARP1, OXSR1, RBBP7, NAPA, RPS3, RBM4, RPL26, HNRNPAB, TUBB4B, DYNLL2, CDC42BPB, CYCS, SCRIB, LGR5, EIF4H, IPO7, CHMP2A,
XRCC5, RAB17, SLC30A9, OSBP, UPF1, TNRC6C, CDC5L, SVIL, MAPK8IP3, LUC7L2, DOCK5, COX5B, FLII, CSNK1A1, VPS25, KIF1A, NCAPG, NAP1L4, AAMP, PSMA3, SGK3, ARF4, LSM14A, RPS16, CBX3,
INPPL1, KRT24, WDR48, ARHGAP1, STARD10, KEAP1, SNX1, SRSF1, SNX12, AHNAK, H1-4, HMGB1, STOML2, PPIA, MTHFD1L, BIN1, HMGB2, VCL, APOBEC3B, QARS, BCAP29, VTI1A, TKFC, WASHC2A, MKI67,
GRB2, DHX36, CPNE3, RAC3, ABHD10, RPL35A, SGTA, SMC4, RFC4, DPF2, SNX5, KRT9, RBM12B, DLST, SCP2, GM2A, PPT1, DYNLL1, SNAP29, PRPF8, RALB, RPN2, COMMD3, TAP1, EPS15,
LMO7, SAFB2, SMARCB1, CBLB, MAPK8, GMFB, MMRN1, RMND1, DIAPH1, ANKHD1, HSP90AA2P, EIF3D, IGFALS, POFUT2, VSIG8, KRT5, MYO3B, RAC1, TCP1, FN1, ANXA7, RHEB, NUP88, PDS5B, CHMP5,
NUP188, VAMP8, COPZ1, DHX15, C11orf58, BOLA2, CMBL, AK2, DDX6, RAB23, AGL, ERGIC1, GRWD1, SRP68, ARHGAP35, RBFOX2, CBR1, PSMB4, MPP2, MZT2B, RPL24, WASF2, FLG, SAFB, CHCHD3,
HSPD1, SNRPA, TJP1, SNRPG, U2AF2, HNRNPA3, BPNT1, NBR1, H3C2, CKAP4, EBNA1BP2, TECR, SMARCA5, MARCKS, LDHA, GDI1, HNRNPDL, RPL11, EIF2B5, FLNB, FLNC, PPIH, MYL4, ADAM10, COPG1,
SNRPB, DSP, EIF2B3, ACACA, EPHA3, CLINT1, STAMBPL1, RAB11A, MARS1, CSNK2A1, FANCD2, IMMT, PTPN1, IER3IP1, TLN2, SFPQ, RAB3GAP1, CDKN2A, SHC1, MATR3, SRSF5, HSP90AB1, AP2A1, MCM2, GSN,
G3BP2, HSPA1B, COG6, AFDN, COPS5, COPA, DNAJC9, GNA11, SEPTIN10, PIN1, IQGAP3, DAPK1, CSTB, ARFGEF2, USP8, CAB39, RPL7A, THEM6, CRKL, SNAP23, SACK1D, CNPY3, MTAP, AGO1, RAB11B,
FTSJ3, GLRX3, TM9SF1, MYL6, KLC1, NHERF1, FLNA, OAT, CEP55, TEC, ABLIM3, SLC25A33, NPM1, RAN, ACLY, TTBK2, SCIN, LAMP1, PPP1R12A, ATP6V1C2, TIMM22, TERF2, KIF4A, NOP56, GTF3C3,
ILKAP, PCM1, UNC93B1, TF, AHSA1, DDX3X, KRT85, RPN1, STAT1, UBE2N, MRPL19, ASF1A, AGR2, FYCO1, PTBP3, RER1, PPA1, MED30, NHERF2, HUWE1, HIBCH, PSMC5, MAPK3, GNAS, RFC1,
CYFIP1, USP26, SEPTIN9, GPA33, GART, PHB1, EIF2B2, SCFD2, HIP1R, KRT6A, HEXA, CDK4, DNM2, NAPG, SWAP70, H1-5, FASN, TNPO2, SHMT2, ZFPL1, DDX24, AGO2, SMC2, RCBTB1, NUCLEOLIN,
RPL12, MYH14, PPP3CB, AP3S1, LDHB, NIPSNAP1, HLA-C, USE1, GSTM1, RABEP1, PLEC, MAP1B, CBL, PRDX1, COPS2, LARS1, ATG16L1, STAM, MACF1, VASP, AGFG1, PHB2, IKBIP, MYH10, SERPINB1,
TOPBP1, ZCCHC8, AMPD1, AP1B1, SSBP1, HSPA4, PYCR2, CASK, ZYX, CTSH, GMDS, PPP1CB, CHAF1A, DAPK3, CDIPT, COPS3, RACK1, NCOR1, MRTO4, RAB5B, FBL, NUP205, PKP1, RAVER1, PKM,
BCL7C, TUT4, RASL11A, CCT8, TFAM, ATP5F1C, SNRNP35, PFKM, TUBB1, CTPS1, LIMA1, JAK1, VPS35, OLA1, UBR4, UBE2O, MRPS22, PMVK, EFHD2, FUBP3, MAPKAPK3, NUDC, ATP6V1G2, RPS25, DDX18,
RPS27, UNC80, HSPE1, TRIM24, SNRNP200, POFUT1, MAD2L1, ARHGAP8, RAB11FIP5, KLHL12, KRT6C, VPS51, NDUFS1, DDX5, DYNC1LI1, RFC2, EIF5A, P3H1, TALDO1, SEL1L, WBP2, SF1, BUB3, TSG101, LYPLA2,
TUBA3C, CCT2, RPS20, C1orf35, RPL4, ACTN4, RSL1D1, EPN1, MAP7D2, GAPDH, DARS1, PTP4A1, MDN1, PLS3, CD59, CHP1, THRAP3, FGD4, LRRC15, PPP1CA, RPS6, FNTB, PPP6R3, TAGLN2, EIF3I,
RBX1, STX17, COPS6, CAPN1, WDR1, GIGYF2, PLOD1, HEBP2, CACYBP, ASAH1, ARPC4, PDXK, UBA52, RPL13, NEDD4, AP1M2, CUL9, PCNA, C1QBP, PPM1A, SCAMP3, RAB6A, VIM, SCFD1, CPAP,
FAU, ARG1, KRT18, NCKAP1, SYNCRIP, NSMAF, XPOT, GALK1, MARK2, SEC31A, LSM3, H4C6, CKAP5, MYO18A, JUP, DOK1, PSMB3, PURA, F8, NCOA5, PTGES2, MVP, GSK3B, RTCB, SERPINE1,
RPS14, RPLP2, COA5, GTSE1, TNPO1, EEF1A1, TIMM50, ERP29, SQSTM1, ATP6V1B2, PKN2, CADPS2, XPO7, BAG4, ALDH3A2, PRPH, DGKQ, CPNE4, GPN1, HNRNPH2, ANKRD17, ATP1A1, PIP4K2C, KRT77, ATP6V0D1,
RPS8, U2AF1, ARL8A, PRKCA, COPS8, GOLPH3, RPS24, IST1, DNMBP, WDR41, CPNE1, MAPK1IP1L, RPS4X, HADHA, RAC2, HNRNPC, RPS9, PSMA4, HSPA9, ARAP1, BCAS2, PFN1, FASLG, RBM14, SRP72,
EIF4A3, HSP90AB2P, POLR2A, IGF2BP1, PTPN23, ARF1, KHDRBS1, ATP5F1A, ESS2, UHRF1, IPO5, ACTG2, DYNC1LI2, H2AC19, MYBBP1A, LUZP1, HNRNPH1, NTPCR, TFRC, PRPF39, MSI2, TRIM33, CDK6, HNRNPU, PUM1,
GNB1L, PYGL, CUL4A, CLTC, COG4, KRT71, DGAT2L7P, PFKFB2, SERPINB6, NUP93, EIF4G1, DOCK7, SDHA, TNRC6B, IRGQ, ELOC, ERLIN1, PYCR1, PRKCD, MSANTD4, MYO1B, PSMD2, VDAC2, SEC22B, TOMM34,
HACD3, RAB10, BYSL, TAF15, ATP6V1G1, SKA3, RPS28, AARS1, ARPC1A, NEFM, CTNND1, DHX30, DST, PRMT5, ANXA4, HOXC8, DUSP3, RPS18, HSP90AA1, KLC2, PSMA5, PEBP1, UCHL3, MYL12B, SNX13,
EPS8L3, RUVBL1, EHD1, PRAF2, RPL6, HOXC9, STRN3, VAMP7, GDI2, RAI14, KRT16, RALA, HNRNPA0, BLOC1S6, EPS8L2, PUF60, ARL2, SLC16A1, ATAD3A, MCM6, PRKAG1, VPS33A, H2BC21, CHD4, RAB21,
HAUS2, MAP3K5, PHGDH, AIFM1, RAP2B, COL1A1, AKT1S1, GOLGA2, TFCP2, RPS15A, MTOR, SSRP1, RPL30, RANBP2, VCP, EIF2AK2, HBG1, TMOD3, MEMO1, RRAS2, ALDOA, MYO1F, MSX1, ALDH1B1, DSG4,
VDAC1, HSPA6, TPM2, EPPK1, DDX42, MCM4, GMPS, RSF1, PPIL1, CBS, HOXA9, MAP2K3, CHMP1A, RPA1, ACTR2, ERH, HNRNPR, RALY, UCK2, RAB14, CANX, CDK2, XPO5, LASP1, CSNK2A2,
SEPTIN7, ANKRD11, NDUFA2, FUBP1, TTC9C, NUP155, SRSF3, CCDC22, SRSF10, RPL32, BLOC1S5, EXOC6, YWHAG, SNRPC, KRT8, TNFAIP8, XRCC6, EXOC7, PSMD13, G6PD, SRSF4, CUL1, MAP7D1, MYO1E, NOC3L,
KRT35, RPL18A, HNRNPF, RABAC1, GABARAP, SNX14, AGO3, CES2, STRBP, CUL5, KARS1, SEC23B, YKT6, FLOT1, FTO, ERLIN2, HTT, PRKAB1, PSMB5, TP53, LIN7C, PLCD3, S100A8, PPP2R1A, PLOD3,
ANAPC1, ATP6V1D, RBM28, SOD2, CUL3, SDHB, CAMK2D, GSTP1, MYOF, GOPC, ACAP2, BCL2L2-PABPN1, LRPPRC, ATG4A, NAT10, RARS1, SRRT, RPL34, ANKFY1, ANXA9, PSMD3, SNPH, VAMP3, WDR5, HERC2,
ZWILCH, MRPL43, CSNK2B, SET, RPL28, GFAP, HNRNPUL2, KRT19, LGALS4, RTN3, KRT2, SEC24C, LRCH4, SNHG32, WDR77, DAP3, RPL36, COXFA4, MRPS11, PDLIM7, RPS19BP1, RIN2, SLC25A5, KRT7, PDHB,
SFT2D3, MVB12A, RAB13, LGMN, ANXA2, SYNPO, ULK3, FUS, PRDX6, KPNA2, COPS7B, RAB8B, ILF2, EXOC4, SERPINH1, SH3KBP1, PRC1, PYGB, EEF1G, MAPRE1, CLIC1, GNAI2, ALYREF, CTNNB1, YBX3,
UBE2M, RNPS1, KIF2C, SERPINB3, NAA15, DLAT, EXOSC3, HADHB, RCN2, DYNC1I2, EIF3L, FKBP4, RPL18, CAPZA2, RPL10, CD2AP, NONO, ESD, PPP1R9B, VPS4B, SNRPA1, ABCB7, PIK3R1, H1-2, GPI,
CNBP, MAP1LC3B, CAPZB, VPS16, EEF1D, MSH6, FIP1L1, BCLAF1, CDK5, RABL6, ATG4B, RMDN1, SRSF7, PRMT1, IMPDH2, RPL17, SMAD4, PIK3R2, TPX2, DSG1, SF3B4, CAPNS1, TRAP1, IQSEC1, MROH1,
YWHAE, ARHGEF10L, YWHAB, STK3, MRPS14, ST13P4, ACO2, SYNJ2BP, PRPF38B, EXOC1, HNRNPUL1, RAB43, TMEM160, SMU1, MED8, SNX3, ERO1A, SRI, VAT1, MCM5, PABPN1, APOE, COPS4, CDC42, SMARCC2,
FLYWCH1, RPS19, RABL3, MTR, HBZ, VPS37B, ELMO3, MTPN, TSR2, HNRNPL, ITGA5, TOM1, H2BC9, RPL22, IRS4, RPLP0, RPS26, FAM91A1, AP2M1, GOLIM4, KNTC1, RPL21, SRSF11, EXOSC2, RRP1,
CAPG, PSMA6, RBMX, EIF2B4, SLC25A4, COPS7A, UNC45A, RAB8A, PLEKHG3, CAPZA1, VIPAS39, TPT1, HSP90B1, KRT33B, GARS1, ECPAS, PAWR, CNN2, SIGMAR1, NAP1L1, TOR1A, ANP32B, ACP1, RBBP4, CALR,
IPO4, ATM, THOC2, SMC3, SMARCA4, EPB41L2, TJP2, CCDC50, WDR11, MYO7B, TUBA1A, DDX39B, DES, HP1BP3, SPECC1L, CLU, GRIPAP1, CENPV, CIZ1, ATP5F1B, DIMT1, UBB, RINT1, SNU13, NME1,
USH1C, SRPX, RPS23, RPL31, UBA1, PRPS2, ARL8B, SNRPD1, DAZAP1, PCBP2, LRRC47, TXNDC12, PRKDC, RAB9A, RAB7A, TUBA1C, PLA2G4A, HSPA7, HBE1, RANBP17, LANCL1, PIK3C2B, HSPH1, ZW10, PTER,
ATG7, ACOT11, HCLS1, EIF4G2, S100A4, HEATR1, CFTR, CTSA, ARF5, PSMA7, CORO1B, DGKK, MAP1S, HOXB9, PSMD11, ZWINT, MYH9, PLEKHA7, MYO1C, RAP1A, HSPA1L, PDCD6IP, PGAM5, RPL27A, HYOU1,
PABPC1, GNAI3, GCN1, PRKCSH, KYAT3, ADAMTSL4, TUBA4A, P4HB, IGF2BP2, RPL5, KRT3, WDR62, SCARB2, BET1, GLMN, TMED10, PDIA4, ENO2, HTRA1, SDF4, STX16, TRIM21, PAFAH1B3, ATP6V1E1, SEC61B,
KRT80, IQGAP2, KRT82, TP53BP2, RBBP6, BEND5, UBE2L3, CALM1, H2AC4, UGDH, GABARAPL2, CPSF7, CCT7, HMMR, TUFM, PSMA1, XPO4, PPIB, DDX20, HOOK1, SEPTIN8, FAS, AGK, TXLNG, STEAP3,
GPRC5A, LYPLA1, STOM, UBE4B, CCT3, RAE1, HSPA2, RPS5, FOXK2, CAND1, RPL7, RPS6KA5, EEF1E1, FKBP10, TUBB2A, TIAL1, PLEKHH1, ABR, RAB1A, EPHA2, TOP1, PRPF31, VAPA, YWHAZ, HNRNPD,
HGS, UBA5, IQGAP1, DDX1, RPL13A, DENND3, VPS33B, TTLL12, ITGB1, SEC16A, ASH2L, CCT4, AIMP1, DNAJA1, HSPA5, SRP9, PFKL, CNOT12, NRAS, SSR4, BABAM2, DDX41, MAP2K4, TSLIG3A, SRSF2,
TXNDC5, QKI, PTK2, CPS1, MX1, LENG1, ACAT1, ACTBL2, YTHDF2, PLA2G4B, RO60, GAA, GOSR1, TRIM28, RAB5C, ATP6V1C1, WASL, CTSD, COG3, PDS5A, SNRPF, SEPTIN14, MYCBP2, TRIM41, ARCN1,
ARPC5, HNRNPK, PGK1, EXOC8, TPM3, CPNE2, DNAJC7, RPS3A, GNAI1, NIBAN2, STRAP, LAP3, ADRM1, MBNL1, VSNL1, SNRPD2, DECR1, MSN, SYNE2, H2BC11, ACTC1, ATP6V1A, HEY1, KPNB1, TBC1D2B,
GLO1, GANAB, HSPA8, DLD, URGCP, PNP, GTPBP4, H2AX, GNB1, SUMF2, SRSF6, GLB1, TARS1, S100A7, SSB, EIF2S2, EDC4, MAP7, PDIA3, RPL38, GLYR1, PTGES3, MAP1LC3A, PPP4R3A, VPS28,
SMCHD1, SYK, VARS1, TXN, TUBB3, CLTA, SEPTIN11, PDCD10, RPL19, RPL23, SQOR, RCC2, ZNF207, EEF2, HIKESHI, NUP50, VAV3, TRA2A, PRRC2C, SLC25A13, SRSF9, ACSM3, H2BC13, MYO6, HBG2,
TTN, RBM4B, BCCIP, UBQLN1, COPB1, STAT3, SNRPE, ZNF326, XPNPEP3, MDH2, ANK2, NFKB1, NRBP1, CDC23, CCT5, RNPC3, AP3B1, MYL12A, GIPC1, ARPC3, RTRAF, KCNH2, RBM15B, MAZ, NSF,
PRKCI, RPS11, NUDT1, PTBP1, MMP2, CTTN, ERGIC3, FIG4, TRIP11, PPP5C, PDIA6, LRP10, ATXN2L, SUPT16H, NMT1, KRT76, BAG3, HSPB1, SOS1, TP53I3, TUBA1B, EXOC2, DNAJA2, PCBP1, KRT10,
DTYMK, YIPF1, NEK9, MAP1A, PLS1, UBC, RPS10, MACROD1, NAA38, IGF2R, HBA2, TPM1, PRPF3, ACTB, FARSB, BAZ1B, IQCB1, KRT17, RACGAP1, NADSYN1, SAR1A, HNRNPCL1, SKP1, AP2B1
